microRNA set: PLP1
Species: Homo sapiens
Database: miEAA, NPInter mature

microRNAs (232):
hsa-miR-367-3p, hsa-miR-4263, hsa-miR-622, hsa-miR-181d-5p, hsa-miR-181b-5p, hsa-miR-889-3p, hsa-miR-132-3p, hsa-miR-520e-3p, hsa-miR-758-3p, hsa-miR-4287, hsa-miR-340-3p, hsa-miR-26a-2-3p, hsa-miR-520c-3p, hsa-miR-523-3p, hsa-miR-26a-1-3p, hsa-miR-181a-3p, hsa-miR-527, hsa-miR-212-3p, hsa-miR-599, hsa-miR-875-3p, hsa-miR-520f-3p, hsa-miR-643, hsa-miR-130b-3p, hsa-miR-501-3p, hsa-miR-126-3p,
hsa-miR-140-3p, hsa-miR-769-3p, hsa-miR-3116, hsa-miR-9-3p, hsa-miR-888-3p, hsa-miR-3154, hsa-miR-4300, hsa-miR-520b-3p, hsa-miR-488-3p, hsa-miR-3161, hsa-miR-30c-2-3p, hsa-miR-4316, hsa-miR-362-3p, hsa-miR-146a-3p, hsa-miR-7-1-3p, hsa-miR-625-3p, hsa-miR-4314, hsa-miR-383-5p, hsa-miR-590-3p, hsa-miR-136-3p, hsa-miR-106a-3p, hsa-miR-2115-3p, hsa-miR-329-3p, hsa-miR-1297, hsa-miR-320a-3p,
hsa-miR-144-3p, hsa-miR-1208, hsa-miR-320d, hsa-miR-576-3p, hsa-miR-518e-3p, hsa-miR-4311, hsa-miR-302b-3p, hsa-miR-186-3p, hsa-miR-518a-3p, hsa-miR-944, hsa-miR-618, hsa-miR-548q, hsa-miR-199a-3p, hsa-miR-1244, hsa-miR-205-3p, hsa-miR-369-3p, hsa-miR-203a-3p, hsa-miR-188-3p, hsa-miR-30e-3p, hsa-miR-484, hsa-miR-543, hsa-miR-495-3p, hsa-miR-3143, hsa-miR-2909, hsa-miR-29b-1-5p,
hsa-miR-522-3p, hsa-miR-31-3p, hsa-miR-3167, hsa-miR-655-3p, hsa-miR-4289, hsa-miR-519a-3p, hsa-miR-98-5p, hsa-miR-580-3p, hsa-miR-302d-3p, hsa-miR-32-3p, hsa-miR-497-3p, hsa-miR-628-3p, hsa-miR-607, hsa-miR-223-3p, hsa-miR-2278, hsa-miR-30d-3p, hsa-miR-1294, hsa-miR-942-5p, hsa-miR-624-3p, hsa-miR-214-3p, hsa-miR-302f, hsa-miR-544a, hsa-miR-21-3p, hsa-miR-509-3p, hsa-miR-296-3p,
hsa-miR-2355-5p, hsa-miR-500a-3p, hsa-miR-3123, hsa-miR-920, hsa-miR-92a-1-5p, hsa-miR-363-3p, hsa-miR-10b-3p, hsa-miR-3190-5p, hsa-miR-570-3p, hsa-miR-361-3p, hsa-miR-600, hsa-miR-107, hsa-miR-3158-3p, hsa-miR-3133, hsa-miR-1261, hsa-miR-935, hsa-miR-511-5p, hsa-miR-1253, hsa-miR-3136-5p, hsa-miR-1322, hsa-miR-519b-3p, hsa-miR-222-3p, hsa-miR-3192-5p, hsa-miR-450b-3p, hsa-miR-29b-2-5p,
hsa-miR-491-3p, hsa-miR-3129-5p, hsa-miR-301a-3p, hsa-miR-26b-3p, hsa-miR-767-3p, hsa-miR-2116-3p, hsa-miR-519e-3p, hsa-miR-629-3p, hsa-miR-500b-5p, hsa-miR-323b-3p, hsa-miR-3149, hsa-miR-4282, hsa-miR-3125, hsa-miR-376a-5p, hsa-miR-103a-2-5p, hsa-miR-519c-3p, hsa-miR-1321, hsa-miR-1303, hsa-miR-4256, hsa-miR-578, hsa-miR-595, hsa-miR-552-3p, hsa-miR-1236-3p, hsa-miR-4273, hsa-miR-589-3p,
hsa-miR-4276, hsa-miR-4259, hsa-miR-3175, hsa-miR-2114-3p, hsa-miR-34b-3p, hsa-miR-2276-3p, hsa-miR-211-5p, hsa-miR-1179, hsa-miR-301b-3p, hsa-miR-101-3p, hsa-miR-548u, hsa-miR-3202, hsa-miR-202-3p, hsa-miR-219a-1-3p, hsa-miR-1262, hsa-miR-297, hsa-miR-4268, hsa-miR-20b-3p, hsa-miR-1252-5p, hsa-miR-30c-1-3p, hsa-miR-137-3p, hsa-miR-194-3p, hsa-miR-3164, hsa-miR-146b-3p, hsa-miR-3074-3p,
hsa-miR-3163, hsa-miR-4272, hsa-miR-548t-5p, hsa-miR-7-2-3p, hsa-miR-675-3p, hsa-miR-642a-5p, hsa-miR-181c-3p, hsa-miR-873-5p, hsa-miR-577, hsa-miR-147a, hsa-miR-10a-3p, hsa-miR-4251, hsa-miR-605-5p, hsa-miR-3152-3p, hsa-miR-3118, hsa-miR-30a-3p, hsa-miR-374b-3p, hsa-miR-29a-3p, hsa-miR-29c-3p, hsa-miR-142-3p, hsa-miR-371a-3p, hsa-miR-372-3p, hsa-miR-502-3p, hsa-miR-330-3p, hsa-miR-320b,
hsa-miR-548n, hsa-miR-25-3p, hsa-miR-551b-3p, hsa-miR-4262, hsa-miR-548k, hsa-miR-92b-3p, hsa-miR-384, hsa-miR-1226-3p, hsa-miR-548p, hsa-miR-1183, hsa-miR-641, hsa-miR-583, hsa-miR-579-3p, hsa-miR-199b-3p, hsa-miR-802, hsa-miR-103b, hsa-miR-876-3p, hsa-miR-148a-3p, hsa-miR-4261, hsa-miR-568, hsa-miR-139-3p, hsa-miR-4291, hsa-miR-4279, hsa-miR-376c-3p, hsa-miR-1275,
hsa-miR-3065-3p, hsa-miR-320c, hsa-miR-374a-3p, hsa-miR-335-3p, hsa-miR-561-3p, hsa-miR-597-5p, hsa-miR-1972
